Organism: Caenorhabditis elegans
Source: Alliance of Genome Resources curated wild-type expression

Genes expressed here (1):
- lin-42 (PAS domain-containing protein;Period protein homolog lin-42): (Nematoda Life Stage, in situ reporter) PMID:10550049

Structure: V1R.pppp
post-embryonic cell of pedigree V1R.pppp
Identifier: WBbt:0007403
Parent terms: is a post-embryonic cell
